Organism: Homo sapiens
Source: Harmonizome dataset InterPro Predicted Protein Domain Annotations
Set type: protein domain
Association: protein-protein domain associations by sequence similarity to domain signatures
Measurement: association by computational motif search

Genes (17):
CUL7 CUL9 EIF5A EIF5A2 EIF5AL1 HERC2 MRPL2 MRPL24 RPL14 RPL26 RPL26L1 RPL27 RPL6 RPL8 TP53BP1 UHRF1 UHRF2

Set: Ribosomal protein L2 domain 2
Link: https://www.ebi.ac.uk/interpro/entry/IPR014722
